# positive regulation of cardiac muscle cell apoptotic process

Organism: Bos taurus
Source: Gene Ontology annotations
Aspect: biological process
Evidence codes: IEA electronic annotation; ISS sequence or structural similarity

Any process that increases the rate or extent of cardiac cell apoptotic process, a form of programmed cell death induced by external or internal signals that trigger the activity of proteolytic caspases whose actions dismantle a cardiac muscle cell and result in its death.

Genes annotated directly (2):
- ADRB1 (adrenoceptor beta 1): involved in, IEA; ISS
- ADRB2 (adrenoceptor beta 2): involved in, ISS; IEA

Identifier: GO:0010666
Parent terms: is a positive regulation of striated muscle cell apoptotic process; is a regulation of cardiac muscle cell apoptotic process
Regulates: positively regulates cardiac muscle cell apoptotic process
